Compound: CEFPROZIL
Species: Homo sapiens
Database: Probes & Drugs

Targets (7):
- DRD2 (dopamine receptor D2): biochemical pActivity 4.58
- DRD3 (dopamine receptor D3): biochemical pActivity 4.58
- PBPX: inhibitor
- PENA: inhibitor
- PONA: inhibitor
- PTGS1 (prostaglandin-endoperoxide synthase 1): biochemical pActivity 4.86
- PTGS2 (prostaglandin-endoperoxide synthase 2): biochemical pActivity 4.63
